Gene set: mesenchymal cell neoplasm
Species: Homo sapiens
Database: Harmonizome dataset DISEASES Text-mining Gene-Disease Association Evidence Scores
Description: A cell type cancer that has_material_basis_in abnormally proliferating cells derived_from embryonic connective tissue that is capable of developing into connective tissue, such as bone, and cartilage, the lymphatic system, and the circulatory system. (Human Disease Ontology, DOID_3350)
Set type: disease
Association: gene-disease associations from automated text-mining of biomedical literature
Measurement: association by text-mining

Genes (163):
CD34, SMARCB1, KIT, FGF23, PDGFRA, HBA1, HBA2, ANO1, STOML3, MLANA, SS18, MYOG, CALD1, ENO2, KRT8, F8, ANKRD2, EWSR1, MYOD1, CREB3L2, CD68, EP400, CDH1, PHF1, GFAP,
LHFPL6, SYP, CTAG1A, KRT7, MB, CALB2, CTAG1B, KIF18A, NCAM1, TLE1, GRAP, FXYD5, KRT5, KRT20, S100P, PF4V1, B3GAT1, CDH2, ZEB2, PTPRC, FREM2, TP53, PANX2, CAMTA1, PRKCB,
SIVA1, HMGA2, TWIST1, SSX1, ZEB1, RND3, FUS, SDC1, MYH11, ALPG, ALPP, ALPL, CD109, SPARC, KRT1, ANKRD1, ZBTB17, WRNIP1, PDPN, KITLG, FOXO4, PGR, SLC1A6, SLC2A1, PARP2,
ZFPM2, MFGE8, WWTR1, SST, HRAS, VCL, NAB2, PALLD, PRKCD, TAF15, TFE3, ACTA1, MET, CLDN5, NRAS, PTH, CLCA4, DES, ESR1, NR4A3, KRAS, APEX1, SMUG1, HDAC8, ELF3,
CDH5, ANK1, CLCA2, VIM, MIR96, ALK, MAGEA4, CXCL6, MDM2, MIR183, AGO2, NDRG2, MIR100, OSCAR, JAZF1, MAGEC1, KRT4, NF2, CDH11, SDHB, SDC4, MUC16, MIR10B, SNAI2, TYR,
PLAG1, TFEB, S100A10, EBAG9, ARPP21, CTNS, KRT15, GNB1, MMP2, CFI, NF1, NEFL, RHEB, MIB1, LCN2, CLCA1, B2M, MC1R, MUC4, TTR, KRT19, ETV3, S100A8, HEXA, LYZ,
CD48, SALL4, EGFR, TG, PROX1, WEE1, CCND1, SPP1, S1PR1, CALCA, LYVE1, SMARCC1, MBP
